Organism: Homo sapiens
Source: miEAA, miRWalk GO mature

microRNAs (37):
- hsa-let-7b-5p
- hsa-let-7c-5p
- hsa-miR-100-5p
- hsa-miR-103a-3p
- hsa-miR-10a-5p
- hsa-miR-122-5p
- hsa-miR-124-3p
- hsa-miR-128-3p
- hsa-miR-130b-5p
- hsa-miR-149-5p
- hsa-miR-151a-5p
- hsa-miR-155-5p
- hsa-miR-15b-5p
- hsa-miR-16-5p
- hsa-miR-192-5p
- hsa-miR-193b-3p
- hsa-miR-19a-3p
- hsa-miR-19b-3p
- hsa-miR-215-5p
- hsa-miR-221-3p
- hsa-miR-25-3p
- hsa-miR-26a-5p
- hsa-miR-26b-5p
- hsa-miR-301a-3p
- hsa-miR-30b-5p
- hsa-miR-32-5p
- hsa-miR-320a-3p
- hsa-miR-324-3p
- hsa-miR-335-5p
- hsa-miR-455-3p
- hsa-miR-615-3p
- hsa-miR-7-5p
- hsa-miR-877-3p
- hsa-miR-877-5p
- hsa-miR-92a-3p
- hsa-miR-93-5p
- hsa-miR-96-5p

microRNA set: GO0042623 atpase activity coupled
